Organism: Aspergillus nidulans FGSC A4
Source: Gene Ontology annotations
Aspect: biological process
Evidence codes: IEA electronic annotation

Genes annotated directly (1):
- hulA: involved in, IEA

GO term: positive regulation of fatty acid biosynthetic process
Any process that activates or increases the frequency, rate or extent of the chemical reactions and pathways resulting in the formation of fatty acids.
Identifier: GO:0045723
Synonyms: positive regulation of fatty acid anabolism; positive regulation of fatty acid biosynthesis; positive regulation of fatty acid formation; positive regulation of fatty acid synthesis; up regulation of fatty acid biosynthetic process; up-regulation of fatty acid biosynthetic process
Parent terms: is a regulation of fatty acid biosynthetic process; is a positive regulation of fatty acid metabolic process; is a positive regulation of lipid biosynthetic process
Regulates: positively regulates fatty acid biosynthetic process
